microRNA set: farnesyl diphosphate biosynthetic process, mevalonate pathway (GO:0010142)
Species: Homo sapiens
Database: miEAA, GO Annotations indirect mature

microRNAs (43):
hsa-miR-155-5p hsa-miR-6858-5p hsa-miR-607 hsa-miR-23b-3p hsa-miR-19b-3p hsa-miR-186-5p hsa-miR-147b-3p hsa-miR-4797-5p hsa-miR-3150b-3p hsa-miR-23a-3p hsa-miR-3176 hsa-miR-769-3p hsa-miR-583 hsa-miR-96-5p hsa-miR-8055 hsa-miR-1224-5p hsa-miR-4670-3p hsa-miR-4784 hsa-miR-2113 hsa-miR-3926 hsa-miR-3915 hsa-miR-877-3p hsa-miR-4279 hsa-miR-92a-3p hsa-miR-23c
hsa-miR-3184-3p hsa-miR-18a-5p hsa-let-7b-5p hsa-miR-1304-5p hsa-miR-335-5p hsa-miR-192-5p hsa-miR-6506-3p hsa-miR-202-3p hsa-miR-1305 hsa-miR-4689 hsa-miR-6881-3p hsa-miR-5193 hsa-miR-548s hsa-miR-130a-5p hsa-miR-210-3p hsa-miR-660-3p hsa-miR-5087 hsa-miR-1301-3p
